peroxisomal membrane (GO:0005778)
Sus scrofa, miEAA, GO Annotations indirect mature

microRNAs (3):
ssc-miR-181d-5p, ssc-miR-150, ssc-miR-296-3p
